Organism: Xenopus tropicalis
Source: Alliance of Genome Resources disease annotations
Evidence codes: IEA electronic annotation

Associated genes (8):
- bax (BCL2-associated X protein): marker via orthology, IEA based on Bax (Rno)
- bcl2 (B-cell CLL/lymphoma 2): marker via orthology, IEA based on Bcl2 (Rno)
- cd14 (CD14 molecule): marker via orthology, IEA based on Cd14 (Rno)
- cyp11b1 (cytochrome P450 family 11 subfamily B member 1): implicated via orthology, IEA based on CYP11B2 (Hsa)
- msr1 (macrophage scavenger receptor 1): marker via orthology, IEA based on Msr1 (Rno)
- pla2g2d (phospholipase A2 group IID): marker via orthology, IEA based on Pla2g2a (Rno)
- rhcg (Rh family C glycoprotein): marker via orthology, IEA based on Rhcg (Rno)
- scnn1b (sodium channel, non voltage gated 1 beta subunit): implicated via orthology, IEA based on SCNN1B (Hsa)

Further genes annotated to more specific terms (59):
aaas, abcd1, abcd2, abcd3, acox1, acsbg1, acsbg2, armc5, avpr1b, bsnd, cacna1h, cdknx, ciita, clcn2, clcnka, clec16a, crh, crh.2, cybb, cyp11a1, cyp17a1, cyp21a2, drd2, elovl1, elovl7,
gabra6, hsd11b2, igfals, kcnj1, kcnj5, kdm1a, LOC100490887, LOC100491214, LOC116406470, mc2r, mhc2-dab, mmp2, mmp9.2, mrap, nnt, nr0b1, nr3c1, nsmce3, pde8b, pex5, pole, pomc, por, prkaca, prkar1a,
ptn, ptpn22, ren, serpina1, slc12a1, star, timp1, tp53, txnrd2

Disease: adrenal gland disease
An endocrine system disease that is located in the adrenal gland.
Identifier: DOID:9553
Synonyms: adrenal gland diseases
Parent terms: is a endocrine system disease
Child terms with annotated genes: congenital adrenal hyperplasia (9); familial glucocorticoid deficiency (5); corticosteroid-binding globulin deficiency (1); adrenal cortex disease (30); Adrenal Gland Neoplasms (4); Adrenal Insufficiency (28)
